Cell type: Erythroid progenitor, Spleen
Species: Mus musculus
Database: CellMarker 2.0
Cell Ontology: CL:0000038
Papers: Identification and analysis of mouse erythroid progenitors using the CD71/TER119 flow-cytometric assay. Journal of visualized experiments : JoVE 2011 (PMID 21847081)
Tissue: Spleen
Condition: normal

Marker genes (2):
- Ly76 (lymphocyte antigen 76): experiment (PMID 21847081)
- Tfrc (transferrin receptor): reported as CD71; experiment (PMID 21847081)
